# histone H1-4K34 acetyltransferase activity

Organism: Bos taurus
Source: Gene Ontology annotations
Aspect: molecular function
Evidence codes: IEA electronic annotation

Catalysis of the reaction: acetyl-CoA + histone H1-4 L-lysine (position 34) = CoA + histone H1-4 N6-acetyl-L-lysine (position 34).

Genes annotated directly (1):
- KAT2A (lysine acetyltransferase 2A): enables, IEA

Identifier: GO:0140187
Parent terms: is a histone H1 acetyltransferase activity
